# GTPase-dependent fusogenic activity

Organism: Sus scrofa
Source: Gene Ontology annotations
Aspect: molecular function
Evidence codes: IEA electronic annotation

A GTPase activity that mediates the joining of two lipid bilayers to form a single membrane.

Genes annotated directly (2):
- ATL1 (atlastin GTPase 1): enables, IEA
- ATL2 (atlastin GTPase 2): enables, IEA

Identifier: GO:0140523
Synonyms: membrane fusion GTPase activity
Parent terms: is a GTPase activity; is a fusogenic activity
